Organism: Homo sapiens
Source: miEAA, TransmiR Transcription factors precursor

microRNAs (1):
hsa-mir-4485

microRNA set: HES4
